Organism: Homo sapiens
Source: miEAA, miRTarBase mature

microRNAs (18):
hsa-miR-1252-5p, hsa-miR-149-3p, hsa-miR-3195, hsa-miR-4271, hsa-miR-4533, hsa-miR-4632-3p, hsa-miR-4725-3p, hsa-miR-4728-5p, hsa-miR-4747-5p, hsa-miR-5196-5p, hsa-miR-6724-5p, hsa-miR-6746-3p, hsa-miR-6780b-5p, hsa-miR-6785-5p, hsa-miR-6792-5p, hsa-miR-6883-5p, hsa-miR-7160-3p, hsa-miR-7706

microRNA set: ISL2
